Transcription factor: Nr6a1 (nuclear receptor subfamily 6, group A, member 1) (part 1 of 3)
Species: Mus musculus
Database: TFLink, small- and large-scale evidence

Targets (9473):
Ly6e, Zfp93, Gnptab, Cyp2u1, Pigf, Pde4dip, Iftap, Dld, Gtf2h4, Zfp369, Ttbk2, Nek8, Cpped1, Twf2, Abhd8, Wnt5b, Taf1, Zfp871, Atp5f1a, Tesk2, Srpra, Aggf1, Hnrnpk, Prdx5, Baz2b,
Diaph1, Nrtn, Btg3, Pou3f1, Eif4g2, 2310057M21Rik, Mrpl51, Timm10b, Mrgpre, Uqcc4, Atxn2l, Zc3h13, Mtfr1l, Snrnp40, Usp17la, Trappc14, Gnpnat1, Lrrc73, Eloa, Pomk, Naxd, Adpgk, Trbv3, Ptges3, Rchy1,
Plscr1, Obi1, Npm1, Niban1, Fdx1, Dpm3, Foxred1, Prpf39, Dennd4a, Ifi35, Zdhhc16, Sin3b, Tmcc3, Mrpl30, Phf20, S100a1, Dph2, Slc35b2, Uba52, Sesn1, Fktn, Cmklr1, Mafk, Mfhas1, Cdan1,
Cd63, Ambra1, Stub1, Ppp6r2, Zwint, Slc10a3, Zdhhc21, Snx31, Fosl2, Sec24d, Pwwp2a, Cul1, Gprc5a, Dnlz, Lypla1, Asf1a, Anapc11, Atf7ip, Mdh2, Tspan15, Prss23, Nudt4, Spring1, Slco3a1, Ghitm,
Spp1, Bax, Fmr1, Cops6, Trip10, Zmym1, Rnf31, Zfp786, Otub1, Dnpep, B4galt7, Dot1l, Eif2s3x, Zhx2, Alkbh1, Timm8a1, Slc6a2, Ttf2, Wipf2, Sntb2, Calm1, Snrnp35, Ccdc30, Sbds, Phyhipl,
Ywhae, Zdhhc3, Cenpk, Sf3a2, Cd14, Crebzf, Cby1, Insr, Rexo4, Kcnab1, Dut, Ogfrl1, Foxj2, Ppp1cb, Apol7a, Pygb, Rtn2, Sack1a, Dok2, Lyplal1, Fam20a, Snhg16, B4galt5, Cemip2, Mcrs1,
Krt83, Sertad4, Elovl5, Kxd1, Pagr1a, Mast2, Polr2g, Gli1, Zfp276, Ksr1, Plce1, Cenpx, C3, Dhx58, Xpnpep1, Ube2e2, Spata6, Pglyrp4, Lpcat3, Rps11, Polr2h, Oscp1, Soat1, Osbpl7, Tenm3,
Smad1, Ushbp1, Gxylt2, Phka2, Mcu, Spaca6, Timp1, Hdlbp, Psmb1, Brd4, Ercc1, Mettl26, Stxbp3, Washc5, Cetn3, Zkscan8, Vac14, Txndc16, Dtl, Plcl1, Med16, Agxt, Mc5r, Rab3ip, Sh2d3c,
Zfp516, Drosha, Esyt1, Nlrx1, Lemd3, Tbxas1, Rnf214, Rmnd1, Metap1, Zfp622, Rhd, Pcmtd1, Eva1b, Macf1, Igkv2-112, Mrps22, Tafa2, Rnaseh2b, Dhx29, Samd8, Pld4, Sft2d1, Pfkfb1, Enpp4, Casp3,
Pam16, Zmat2, Gpt2, Mapkapk3, Rbm5, Rap1a, Afap1l2, Smg6, Tfcp2, Akt3, Herpud1, Ube2m, Lcp1, Lipe, Palld, Zfp513, Pold1, Slc1a5, Anapc16, Lrtm1, Mrpl11, Tmem240, Sepsecs, Abhd5, Eme1,
Pstpip2, Ankdd1b, Cnot6, Amacr, Tspyl1, Mms22l, Glis2, Brd7, Rfc4, Nars2, Mrtfa, Dpp9, Arcn1, Pom121, Uso1, Slc16a10, Vwa1, Gcsh, Sik1, Wdr45, Pusl1, Tmeff1, Ppm1f, Gm10549, Nme6,
Frg2f1, Flnc, Syne4, Pogz, Klra2, Zfp414, Cage1, Snapc5, Zscan21, Slc18b1, Tfeb, Adamts17, Atad5, Icmt, Tram2, Nkd2, Slc30a9, Npm3, Cibar1, Haus6, Daam1, Smurf1, Tbc1d31, Ttll7, Gm10447,
Gnpda2, Stat5a, Atp2b4, Synm, Slc29a1, Add1, Rmc1, Rufy3, Tmem39b, Hgh1, Timm8b, Fdft1, Ncstn, Parp3, Kbtbd8, Zfp300, Smagp, Smchd1, Spag9, Exoc8, Dact3, Camk2d, Cdc73, Cc2d1a, Tbata,
Rab33b, Ube2g2, Mmgt1, Jagn1, Polr1d, Rcn1, Yeats2, Zrsr2, Baat, Mtcl1, Lin7c, Ero1a, Tomm20, Gm9949, Atxn7l3, Ovca2, Zmat1, Edem2, Erap1, Brd9, Acss2, Faah, Esco2, Col3a1, Nbeal1,
Ppp1r12c, Pafah2, Golph3, Cdr2, Nek9, Prkg2, Camk2n1, Brca2, Dhx35, Ppcs, Ntn1, Tcf7, Elf1, Dmap1, Rbms2, Sec24b, Pstpip1, Ppp1cc, Tmem222, Eprs1, Iffo1, Tnks2, Tab1, Zbtb49, Ccdc117,
Cdk4, Acad8, Tmem129, Etl4, Polrmt, Cant1, Usf3, Larp1b, AW146154, Zfp760, Ccnh, Tlcd3b, 4933424G06Rik, Emp1, Mrps14, Hspa4l, Ift38, Srgap3, Hk3, Utp3, Six4, Chchd5, Ogg1, Gm43302, Sec14l1,
Dsel, Bmx, Stip1, Ap5b1, Polr3h, Srek1ip1, Smad7, Tspan18, Dglucy, Cep95, Bicd2, Misfa, Diaph2, Scrn2, Gm26938, Rab3gap2, Mapk11, Nr1h3, Meiosin, Brap, Rrp1b, Prrc2c, Snx8, Zfp974, Rdh13,
Rita1, Abi1, Syn1, Rps20, Blzf1, Igsf5, Hnrnpa0, Gen1, Mrps5, Kctd2, Mrm1, Lsm4, Ptbp2, Ugcg, Gabarapl1, Ndnf, Bak1, Cep89, Slc22a23, AW554918, Snapc3, Arhgap12, Dram1, Rps3, Cep20,
Ppm1b, Nfkb1, Gsdmd, Cnot12, Fcor, Cxxc1, Gtf3c2, Ddt, Oit3, Zfp768, Kcnk2, Oas3, Pura, Sec31a, Nod1, Rassf9, Tbxa2r, Evi5, Calm2, Osbpl8, Pin1, Gmfg, Ap5m1, Ch25h, Aqr,
Opn1mw, Apool, Pdf, Zfp282, Xxylt1, Cpsf2, Plekhd1, Slc68a2, Zfp652, Awat1, C1qtnf5, Pak1ip1, Klhl12, Zmynd12, Patz1, Trpm4, Ccdc170, Mims2, Rwdd3, Lpcat1, Ptprm, Gramd2b, Vangl2, Drc12, Trim35,
Sdk2, Plxnb2, Oxct1, Flnb, Gm10300, Rgmb, St3gal5, Uba3, Ropn1l, Rmp64, Fam3b, Mbd2, Sfxn1, Rsrc1, Dnah7b, Brd8, Tsen54, Baiap2, Usp14, Lpar3, Kiaa0100, Scyl3, Lcmt2, Fhip2a, Lhx1,
Ccnl1, Chchd2, Rnf157, Dcaf1, Cep162, Adcy7, Chka, Cog4, Fbln1, Psmd13, Metap2, Elp2, Dnaaf19, Fasn, Dyrk1b, Mrpl36, Gm26920, Mroh7, Morn2, Mob3c, Ddx49, Tubd1, Tex10, Stk38l, Ptgr2,
Inpp1, Atp7a, Pcyt1b, Ldhb, Med17, Ctcf, Cnnm2, Fam171a2, Lrp2bp, Ipo5, H1f10, Spcs2, Eif3k, Atp5me, Gm2a, Nol11, Sfswap, Ube2v2, Tpk1, Pip4k2b, Gpr15lg, Cnot2, Ncoa6, Gtf2a2, Ebp,
Blmh, Gltp, Asic3, Clta, Myo7a, Utp15, Apeh, Zfp143, Pknox2, Ciao2b, Pdk1, Pmm1, Tubgcp6, Man2a1, Ncoa2, Hivep1, Trmt1l, Rab11fip5, Parp2, Slc25a17, S100a4, Gm3625, Adarb1, Dnajc2, Mapk1ip1,
Ankle1, Syncrip, Dnajb11, Trpm8, Lman1, Defb36, Atp5pb, E2f3, Zcchc8, Ibtk, Dnah1, Nfs1, Stoml3, Hmga2, Enthd1, Pdia5, Cops7a, Cpsf1, Sat1, Slc46a3, Kcnb1, Gdnf, Kif24, Pot1a, Rell2,
Txnl4b, Nwd1, Opn3, Fgd5, Cdc25c, Best1, Zbtb26, Them6, Cryba2, Elob, Gpc4, Evi2a, Ccdc152, Wdr1, Atr, Adrm1, Arhgap33, Dbn1, Cnot4, Rnf139, Hscb, Gm21969, Atrn, Atp1a3, Eif4e,
Szrd1, Shq1, Snrpf, Pdlim2, Oip5, Morf4l1, Eif4h, Nt5c3b, Supt3, Shmt2, Pex12, Lrrc41, Tmem71, Rnf25, Sf3b3, Trp53inp1, Endou, Ahdc1, Gdap1, Cd274, Gm27021, Eif4a2, Col1a2, Rps27, Ccn3,
Chd2, Tceal9, Sc5d, Pabir2, Babam1, Map2k1, Tnnt3, Rpia, Slc16a1, Ddi2, Ccny, Commd5, Zc3h3, Zer1, Fkbp14, Snai1, Hdac1, Zfp708, Eml6, Bckdha, Satb2, Sh2b3, Zfp787, Dcun1d1, Nfxl1,
Arl8a, Rspo3, Tlr1, Nde1, Zbtb7a, Tmem184c, Pphln1, Ttc1, Wars2, Asnsd1, Prss32, Mif, Col15a1, Ganab, Yipf1, Slc30a3, Pdcd2l, Medag, Tor1aip2, Fiz1, Ndufv1, Ggact, Ppox, Incenp, Ndufb5,
Tpr, Rab1a, Adprhl1, Tstd3, Wdr6, Ctxn1, Rspry1, Exoc3l2, Kdg4, Arsa, Efcab6, Mettl18, Fhl4, Deptor, Spr, Myl6, Psmc5, Lhfpl7, Gm20449, Mafa, Lrmda, Slc29a3, Yes1, Suz12, Ttc5,
Lpl, Uba5, Zbed4, Neu2, Fbxl9, Fcho2, C2cd5, Oasl2, Ankrd39, Nebl, Scly, Snx29, Lef1, Rhbdl2, Ttc13, Creb5, Kat7, Rpl22, Kif26b, Hspb6, Tuba3a, Lrrc59, Slc26a7, Prelid2, Atg5,
Pax6, Tube1, Armc1, Igbp1, Radil, Sf3a1, Zfp64, Rad52, B230217C12Rik, Cebpzos, Alg10, Tmc5, Tent4b, Smc5, Nectin2, Smim12, Gpr165, Cdca3, Clasp1, Optn, Rnf7, Map3k7cl, Acot8, Virma, Snrpb,
Rab18, Arf1, Stmn1, Wdr82, Nxph3, Paqr3, Gpat4, Pex11a, Nemf, Psmf1, Tdrkh, Mrps33, Prickle2, Zfas1, Mmp17, Bckdk, Zfand3, Tanc2, Hoxa7, Zfp365, Tkt, Eva1c, G2e3, Kif13a, Gnpda1,
Gm5444, Srsf7, Mttp, Cyp20a1, Zfand1, Prkrip1, Pcyox1, Cd93, Hipk2, Ube2i, Chchd1, Shkbp1, Dnmt3a, Wdr91, Me2, Tcf12, Tbc1d1, Tshz3, Tg, Dus4l, Srpk2, Tdrd5, Abcc1, Phlda1, Slc25a45,
Hbq1b, Dusp14, Slc35a3, Commd9, Npas2, H2ac21, Cpap, Cd99l2, Wfdc8, Casp2, Bcl10, Hsf2bp, Kat5, Pcnx2, Gm37240, L3mbtl2, Sil1, Mob3b, Gnb4, Dtx3, Slc33a2, Gskip, Mrps35, Kif16b, Sack1d,
Gxylt1, Tshz1, Rcan2, Eif4ebp1, Stxbp5, Aqp7, Prune2, B3galt6, Ddx55, Dusp1, Lztfl1, Ak5, Rnf220, Tmbim4, Asb8, Ssxb6, Nfil3, Megf10, Slc25a5, Lysmd1, Atp6v1b2, Alg5, Cdc14b, Onecut3, Ddrgk1,
Siah2, Spns1, Ghr, Cyc1, Rbm4b, Lhfpl6, Dhx16, Hivep3, Golga4, Gm17349, Eef1a1, Dnajc5, Irf2, Cask, Polr3gl, Rcor2, Iffo2, Zbtb9, Katnb1, Ezh2, Dhrs7, Hnrnpul2, Dctpp1, Unkl, Pex10,
Osgepl1, Tufm, Lrrc28, Repin1, Snapin, Kcnh2, Zfp26, Gtf3c5, Ndufa9, Coq8b, Bcl2l1, Krr1, Trappc6b, Plec, Uqcc1, Gopc, Tnfaip2, Atg3, Naa38, Dhx40, Hbp1, Cenpa, Paqr4, 1810010H24Rik, Emp3,
Clock, Etv1, Ube2j2, Uchl3, Hspa5, Insig1, Cept1, Sav1, Zp1, Rock1, Trabd2b, Aftph, Gm11444, C2cd2, Wipi2, Septin6, Atl2, Pigq, Prkab1, Fzd5, Extl1, Usp43, Zfp653, Ap3d1, Mospd3,
Mtres1, Tomm70a, Eml1, Trim2, Sh2b2, Dalrd3, Ube2c, Atp6v1a, Ak3, Optc, Las1l, Creg1, Tgfb2, Plpp2, Sfr1, Samd1, Ptpn22, Cdk8, Cdkal1, Ecpas, Dgat2, Snx21, Zeb2, Smim17, Fmo1,
Trnp1, Smarcad1, Maip1, Olfml3, Rbpjl, Lemd1, Gtse1, Clec2d, Kcna7, Usp54, Ldlr, Rad17, Sowahd, Tcaim, Rpsa, Eif3j2, Urod, Ndufb8, Maco1, Tmem9, Card19, Arid2, Fst, Cpeb2, Mthfd2l,
Nprl3, Rgs12, Exosc1, Gga2, Gpatch1, Tcea1, St3gal4, Emilin1, Bcl2l11, Heatr1, Man2b2, Papola, Pigz, Gpatch8, Zfp560, Qars1, Pgrmc1, Cwc22, Dstn, Zfp661, Sdc4, Abcb9, Asns, Dcbld2, Hmox2,
Smpd3, Coq5, Timm22, Tmem9b, Rev1, Ssmem1, Fnbp1, Rab12, Dlg2, Esrra, Dclk3, Acox1, Cdc27, Camsap2, Nol9, Mgst2, Scx, Stk3, Tmem256, Mfap1a, Cenpb, Cdc7, Tdrp, Ccdc73, Dlg1,
Wnt11, Slc43a2, Ctdp1, Rpl24, Med27, Slc15a4, Cox11, Plin2, Twnk, Eeig2, Creb3l2, Mllt1, Gm29427, Serpinb6a, Tagln2, Srsf6, Dcaf6, Nup35, Ddx20, Actr3, Acbd4, Wwp2, Tigd5, Sin3a, Shld2,
Aco2, Cript, Pcdh18, Ablim1, Shank2, Idi1, Bod1, Ddx56, Chmp2a, Herc2, Edem3, Ybx1, Nt5c, Rbm12, Iqch, Tmem59, Mmp23, Socs2, Xrra1, Hdac10, Gpr155, Ccn1, Hmg20a, Tbc1d4, Pkn3,
Asb15, Nusap1, Tnrc6c, Hras, Hddc2, Slc4a11, Tbx3, Smim3, Zfp207, Ceacam16, Tnfrsf11b, Nutf2, Suco, Gm9776, Cox7c, Spata17, Ptcd1, Polm, Ndufc1, Msrb2, Cyb561d1, Ranbp3, Drd1, Rab5c, Foxn2,
Nfe2l3, Elk4, Srcin1, Necab2, Zmat5, Megf9, Sec61b, Garin1a, Slc1a1, Iws1, Rusc2, Usp6nl, Stat6, Pdlim5, Ttc34, Notch1, Arl15, Akap11, Zkscan1, Gm5468, Aph1a, Csgalnact1, Eif4a1, Tmem120a, Glcci1,
Nap1l1, Slc6a6, Tinf2, Krt18, Dbr1, Bglap, Kdm3a, Ccnj, Cnot3, Zfp473, Eloc, Ppara, Taco1, Otud3, Gchfr, Dennd10, Gm4861, 9430015G10Rik, Flvcr2, Ddx21, Fmn1, Xrn2, Nmbr, Fam13b, Hsp90b1,
St3gal3, Ttc39b, Ccnt1, Art3, Npdc1, Trmu, Itm2b, Shfl, Rps12, Pcbp1, Efna3, Dynlt3, Krt80, Cox14, Tra2a, Brms1, Afg3l1, Plcxd2, Pdrg1, Heatr5b, Ccdc50, Cmpk1, Insc, Gmcl1, Kansl1,
AU040320, Neil1, Coq6, Mbnl3, Styx, Cryz, Ypel3, Hars2, Slc71a2, Taf5, H1f1, Thap12, Tmem11, Kbtbd4, Cacna1c, Amy2a1, Tmx3, Cdkn2c, Ptchd4, Gbe1, Plk2, Ddx11, Rpl7l1, S100a6, Pfkfb3,
Rbpms, Gm11175, Pcid2, Ank3, Zfp954, Relt, Cfap97, Asah1, Med6, Akain1, Tut4, Jrk, Mettl14, Pip5k1c, Cox19, Klhl41, Abcc5, Paxbp1, Ppp6c, Ppp1r18, Fscn1, Wdr37, Zfp770, Sec13, Rrm1,
Dmpk, Mlh1, Cldnd1, Tsen2, Fbxo4, Pcgf3, Gjb4, Stx18, Amdhd2, Ikzf2, Col27a1, Sec22a, Itgb3, Erfe, Prr14l, Zfp629, Ywhah, Eps15, Ccno, Fam91a1, Rbm48, Zfp236, Arhgap27, Ncapg2, Cxcl11,
Mgst1, Sirt2, Tpd52l1, Jdp2, Psmb10, Sigmar1, Pik3ip1, Fitm2, Trpv2, Ginm1, Polr1e, Ccnk, Itga10, Capn6, Gm1330, Naa10, Phospho2, Pdha2, Kpna7, Gm6899, Atad1, Trmt10c, Plcb1, Spart, Higd1b,
H2ax, Lyzl4, Cmip, Wwp1, Hdhd2, Tmem64, Lonrf1, Gars1, Dnajc17, Eef1d, Mzt2, Uqcc3, Zkscan14, Awat2, Serhl, Alad, Atp11b, Elavl2, N4bp2, Rnf6, Lancl1, Capzb, Sec23ip, Exoc3, Coa8,
Zbtb11, Dnmt3b, Fgd3, Kif3b, Commd3, Furin, Noc2l, Sh3bp4, Cyb5r1, Prkag1, Rtn4rl2, Camkk2, Eif1ad10, Vps54, Fgf7, Dock9, Ppp1r3f, Znfx1, Lrrc3c, Rps6ka3, Ddx18, Nudcd3, Wdr25, Ice2, Slc60a2b,
Psmd6, Nfya, Ccser2, Plpp5, 1700018B08Rik, H1f3, Tnfaip8l2, Gng8, Det1, Drc2, Avp, Prpf4b, Mrpl24, Crkl, Nudt19, Sqor, Psma5, Postn, Mtss1, Gfer, Ttc12, Rnd2, Parp9, Gpd2, Eef2k,
Mettl21e, Tgfbi, Commd4, Tlcd4, Alkbh8, Chsy1, Sec24c, Pdxk, Mgme1, Gm21738, Armh1, Impa1, Dennd6a, Plxnb3, Plscr3, Gbp9, Tmem259, Ccdc18, Exosc9, Msantd2, Umps, Angpt1, Myo9b, Aptx, Armc8,
Abcf2, Ecsit, Nsrp1, Nup153, Hycc2, Setd3, Dbndd2, Vrk3, Cldn12, Slc25a15, Rhoc, Cdc42bpb, Rhov, Tle5, Mast1, S100a5, Prep, Tmem68, Nol4, Cdc37l1, Ggct, Kmt2b, Csgalnact2, Mfap3, Rpusd1,
Klhdc9, Coasy, Dapk3, Rpl28, Tpcn2, Cfap210, Zbtb33, Uba1, Pcdhga3, Tiam2, Gstcd, Tulp4, Hhipl1, Hirip3, Atg101, Rad1, Tmem14c, Snx18, Tbc1d32, Ccdc122, Zfyve26, Bloc1s4, Brd10, Tfpi2, Ndfip1,
Tdg, Sspo, Exoc7, Nrf1, Samhd1, Phf5a, Inafm2, Hdhd3, Wbp2nl, Shcbp1, Brme1, Antxr1, Gpr3, Tbck, Msh3, Actr10, Esyt2, Rbpj, S1pr2, Nme7, Chp1, Prn, Gm14137, Ca14, Llph,
Mettl25b, Tfb1m, Hist1h2ap, Prdm9, Rabl3, Cfap299, Ube2e3, Ets1, Shf, Mrfap1, Tst, Aig1, Plekhb2, Rtel1, Lyrm2, Stard6, Cth, Atad2, Nsun3, Cmss1, Mxd4, Col7a1, Hif1a, Cwf19l1, Slc25a44,
Clu, S100a11, Usp12, Ptpn21, Arid1a, Tshr, Pla2g6, Cxcr4, Asb6, Atf6, Ggn, Hacd2, Zfp715, Topbp1, Usp33, Ddx23, Zfp438, Coa4, Snx27, Eno2, Zfp329, Nop16, Mon1b, Ubl4a, Mvd,
Wls, Ggt5, Hyal1, Tor2a, Creb1, Kat2a, Mri1, Espl1, Uchl1, Gm9922, Rab24, F3, Tef, Kdm4a, Trip11, Vcf1, Patl1, Lrrc27, Niban2, Mad2l1bp, Kifc2, Ptgfr, Fcsk, Lrrc71, Arhgef5,
Creb3, Spdye4b, Sp3, Hectd1, Enox2, Tsku, Elovl6, Timm13, Ints6, Lrrn4cl, Pmf1, Ogfod2, Uspl1, Rnf114, Pxylp1, Nup85, Gk5, Sacm1l, P2rx4, Cyp1b1, Trp53rka, Rps27a, Stn1, Prmt9, Slc39a14,
Scaf11, Lgals9, Sval2, Acacb, Micu3, Utp4, Minpp1, Trit1, Ndufs3, Tmbim6, Whrn, Bbs10, Clca3a1, Mterf4, Med14, Itpa, Pan3, Adprm, Nudt13, Eefsec, Atl1, Mrrf, Sh2b1, Slc4a10, Tmem267,
Pik3r1, Orc6, Axin1, Slc35a1, Ferry3, Lpcat4, Sub1, Mrm2, Ankrd40, Itga8, Trak2, Atp5f1c, Lsm10, Ptpa, Exosc3, Slc4a3, Irf5, Gm42957, Bicc1, Psmd1, Gulp1, Nabp2, Aknad1, Sgsm3, Wdsub1,
Ppp2r2d, Tor1b, Gm10778, Fbxo25, Foxc2, Pkm, Vamp5, Tatdn1, Cbx8, Smc2, Tmem82, Cdk5rap3, Prss41, Bag1, Yif1a, Pdia6, Arl6ip4, Cyp51, Hmcn2, Nfkb2, Colgalt1, Aasdh, Agfg2, Cradd, Lnx2,
Trim3, Nagk, Ticrr, Pcca, Adgra2, Lars1, Pld3, Fam220a, Senp5, Brd1, Susd1, Slc25a42, Arhgap39, Cpe, Wdr31, Aanat, Impa2, Wdr73, Aldh1a3, Psip1, Tmt1a3, Trim69, Disp2, Snx32, Cldn1,
Fhl1, Etfb, Snx12, Phb2, Nlgn2, Lgr6, Zfp354c, Fimp1, Zbtb44, Atxn7, Sgms2, Zxdc, Gm14325, Bnc2, Abcc10, Trappc1, Tecr, Ext1, Abraxas2, Zfp655, Slc25a23, Dcaf15, Gm42688, Timp3, Pfn4,
Pgam5, Hps4, Fyco1, Rnf150, Phyhd1, Kmt2a, Scamp3, Vcf2, Ark2c, Homer1, Hyal2, Scamp4, Pmvk, Poln, Axin2, Brwd3, Atp2b1, Fam168a, Osbpl5, Aldh3b3, Xpo1, Pik3ca, N4bp3, Sorl1, Ppfia4,
Katnal1, Fbxo21, Btbd6, Pcna, Smarcc2, Dcaf11, Ubr7, Slc35f6, Emc3, Kif7, Zcchc4, Trub1, Prkar2a, Wac, Nras, Pkp4, Nop56, Mkrn2, Pnpt1, Rps17, Psmg2, Trmt13, Foxn3, Cplane1, Scap,
Acad12, Dpysl5, Oplah, C1rb, Zfp280d, Sema6a, Hint3, Utp18, Pikfyve, Mcam, Ss18, Gm26965, Atp6v0b, Xrcc4, Slc4a2, Kcnh6, Utp11, Tmem18, Cdkl2, Ptpre, Fhod3, Ppip5k1, Selenon, Eif3b, Sec61g,
Kif20b, Gpx4, Rpa1, Ifi30, Map3k7, Zbtb40, Nes, Ly75, Dnah8, Il2rb, Fbf1, Map1lc3b, Echdc3, Gipc1, U2surp, Shmt1, Pex26, Dnajb6, Mpv17l, Nol7, Arhgap1, Klf10, B3gnt2, Ldb1, Cyrib,
Rpl34, Ncln, Rbbp4, Gnai2, Tarbp1, Hdac4, Ssx2ip, Sack1h, Akap10, Arl4c, Sell, Trpv4, Cenpu, Vrk2, Hsd3b6, Adat1, Atxn7l2, Col8a1, Kdm5c, Nedd4l, Acer3, Fgfr1, Selenop, Socs7, Hes6,
Kifap3, Trib1, Cep120, Prkab2, Tbc1d19, Cyhr1, Fam216a, Mrgbp, Efcab14, Nr1d2, Gm10722, Ccdc192, Zbtb7c, Bcor, Ndufaf6, Paxip1, Rsl1d1, Wbp2, Cbarp, Ddias, Napb, Iqgap3, Calhm5, Zfp91, Ap1b1,
Akr1a1, Mkks, Bnip3, Chid1, Lyz2, Crtc3, Micu1, Klf13, Rcc2, Ncbp2as2, Egf, Ap4m1, Enah, Arid3b, Spg7, Hmgcs1, Mettl21a, Lrig1, Dab2, Atrnl1, St6galnac6, Plxna3, Wdr5, Otud6b, Rbm12b2,
Frs2, Arf2, Gid8, Prim1, Slc39a13, Ino80b, Kdm1b, Fut8, Smim20, Taf6l, H2bc9, Dnmt3l, Vma22, Eif3e, Kctd1, Robo3, Usp8, Prkag2, Cfl1, Pbk, Tmem219, Spata1, Mast4, Gamt, Aamdc,
Abca17, Fbxw7, Ccnb1, Pecam1, Cerk, Arglu1, Fbxo47, Psme1, N4bp2l1, Scara5, Adamts12, Mrpl10, Ccnb1ip1, Foxj3, Plekhf1, Atp10d, Fbxo34, Zfp764l1, Xab2, Acyp1, Slc50a1, Bud23, Dbt, Mapk1ip1l, Zfp609,
Sit1, Rps13, Hipk4, Osbpl9, Dsn1, Pogk, Tmem209, Terf1, Inip, Cfap69, Lamtor5, Inava, Mtif2, Ubxn10, Xylb, Rbm15b, Cdc50a, Ier5l, Dedd2, Katnbl1, Pxn, Ppcdc, Rps23, Arhgef15, Arhgap6,
Tmem8b, Oaz2, Rabggtb, Tmem19, Gpc1, Fam98a, Ncoa4, Zscan26, Brox, Myom3, Gpr85, Mybl2, Ndufa12, Rps16, Borcs7, Rangap1, Mospd1, Sart1, Gorasp2, Thg1l, Hapln4, Metrnl, Disp1, Asb7, Whamm,
Plin4, Nt5e, Foxf2, Trappc4, Tspan4, Rnf7l, Smim14, Tm4sf1, Kctd5, Zfp90, Rtl8b, Ube2q2, Pofut4, Mrc2, Taok1, Hoxa9, Vps35l, Acadl, Akap7, Klf5, Fosb, Methig1, Ubr1, Fem1b, Larp1,
Ruvbl1, Cavin4, Ndufaf4, Zfp367, Bora, Gdpd5, Sord, Itga9, Edem1, Asb1, Denr, Zfp935, Usp39, Synrg, Gosr2, Skap2, Usp24, Cep83, Pym1, Slc12a9, Rsph10b, Fubp1, Hgsnat, Pip4k2a, Zcchc2,
Zfp444, Uhmk1, Dnali1, Per2, Erp27, Myo1c, Cip2a, Tnr, Arpc5, Anapc13, Snip1, Ing3, Anp32b, Aldh3a1, Usp15, Zfp11, Ehd3, Irx1, Cenpp, Cct7, Ube3c, Atxn2, Selenof, Atxn7l3b, Farp1,
Gtf2i, Tcta, Ltbr, Sem1, Mrpl53, Pskh1, Ndel1, Psmb7, Bmf, Slc9a2, Fev, Plagl2, Dhrs9, Efcab11, Ercc3, Ap4e1, Txndc15, Fbxo10, Svil, Ctxn2, Ppp2r1a, Stx2, Ptpdc1, Fam149a, Rpl30,
Dynlt4, Atosb, Zcchc17, Blvra, Prkaa2, Carnmt1, Thsd4, Psmb2, Lbhd1, Copb1, Kctd19, Zfp788, Dock8, Pclaf, Fkbp7, Pxdc1, Ube2d3, Srrd, Enho, Gadd45b, Cluh, Trim28, Rps6ka1, Dcp1b, Rcbtb2,
Ddx59, Rbbp6, Sptbn4, Cav1, Rangrf, Pnisr, Rhbdl3, Sult2b1, Smap2, Trnau1ap, Uhrf2, Sec61bl, Sema4d, Prr33, Spink10, Rccd1, Cisd2, Dhx34, Clns1a, Tnfaip6, Ndrg3, Trp53i13, Tnfaip8, Dguok, Manbal,
Ptn, Sfpq, Ankrd13d, Tssk6, Sec16b, Insyn1, Ilkap, Cpne1, Timp2, Ist1, Aacs, Tom1l1, Polr2a, Psme2, Plek, St3gal2, Eml4, Myg1, Zfp248, Mea1, Adar, AI987944, Snx15, Bivm, Rexo2,
Fam110a, Pdcd2, Rab30, Polr1g, Mrpl35, 1810024B03Rik, Ndufs6, Tbc1d17, Ppp2r5d, Tmem186, Lsm6, Manba, Hddc3, C2cd2l, Mapk8ip2, Rgs3, Sumo1, Sfmbt1, Gtf2e1, Epdr1, Wdr44, Rad18, Madcam1, Kiss1r, Fas,
Ppat, Tnfsf4, Pdxdc1, Nup205, Arhgef17, Htr4, Ndufs7, Zfp771, Tuba1a, Trps1, Ppm1h, Thrap3, Ppp3cb, Acsbg1, Slc7a11, Cyb5d2, Thoc1, Palm, Lrrc61, Tnik, Map4, A830005F24Rik, Gm5938, Med18, Gda,
Gpr141, Ankrd35, Rnft1, Kif5c, Ccna2, Atp6v0d2, Arfgef1, Fbxl15, Chd8, Pih1d1, Isca1, Tatdn3, Letm2, Rabggta, Ppm1j, Zbtb6, Fibp, Erich1, Cav2, Snx3, Toe1, Pnrc1, Ubqln4, Zfp580, G430095P16Rik,
Rb1, Eci1, Lrig2, Mief1, Zfpl1, Rnf19a, Hpcal1, Hdac5, Knl1, Ran, Me1, Rnf14, Lurap1l, Lrrcc1, Washc4, Trpm7, Sfi1, Setd1a, Orc2, Shc1, Mpdz, Gpr63, Nfia, Sms, Ift57,
Sp1, Abhd17c, Yap1, Pdzd11, Sf3b1, Spata13, Ecd, Esd, Npff, Bsdc1, Naa15, Lctl, Trak1, Gucd1, Alcam, Hal, Lingo1, Wdr55, Eif4e3, Foxo6, Hoxc12, Srprb, Tmem198b, Ap1g1, Rmi1,
Aloxe3, Adgra3, Hmbox1, Gak, Fam120c, Rrbp1, Dnttip1, Arpp19, Gbp10, Jph3, Lemd2, Ptpn11, Parpbp, Osbpl11, Glt6d2, Mtx2, Rufy1, Sh3kbp1, Slc36a2, Upf2, Ccar1, Atp2c2, Oaz3, Csrp2, Fbxo45,
Olfm1, Skic3, Shprh, Lig1, Lpin1, Eif4e2, Gnai3, Ptcd2, Ints5, Fbxo9, Mrps2, Ppil4, Sbno1, Cnppd1, Ubqln1, Smarcb1, Hes1, Eme2, Gapdh, Gfm1, Ybx3, Galntl5, Mapk7, Wdr90, Slc22a4,
Aspscr1, Cdpf1, Zbtb37, Rfx2, Cgnl1, Plekhj1, Josd1, Zfyve27, Safb2, Peak1, Snx5, Gatad2b, Nphp3, Ube2v1, Sp7, Psme3, Tma16, Rgl1, Hoxc10, Wdr45b, Vnn3, Pag1, Scn3a, Tbc1d9b, Tmem230,
Ppp1r12a, Tbc1d7, Rbks, Mlst8, Wdr76, Lrch1, Jmjd4, Plgrkt, 1700001O22Rik, Nt5dc2, Arpc1a, Hmmr, Msrb1, Wdfy2, Ap3b2, Gtf3a, Atp8b2, Gzf1, Sema3c, Zfp959, Mpc2, Shroom1, Nip7, Sde2, Kdelr3,
Pofut1, Fam111a, Tgfb1, Nup155, Hbq1a, Pmpcb, Abhd12, Nkiras2, Sphk1, Pou2af3, Tspan1, Ssna1, Trim56, Fam229b, Napg, Zranb2, Trap1, Klhl15, Fryl, Camk2n2, Pcgf1, Stk35, Ncaph, Slx4ip, Rabgap1,
Narf, Zfp472, Csk, Slc38a7, Mgat3, Sval1, Enoph1, Myl4, Atp5mc1, Gpkow, Prickle1, Nr2c2, Pnn, Mmp19, Mycl, Dnhd1, Ddx25, Rassf1, Rabepk, Ankhd1, Rpl27a, Prpf40a, Dusp18, Cyren, Actn3,
Hexim2, Dclre1c, Pus3, Arfip1, Morn1, Lhx4, Aldh9a1, Mtfp1, Cpne3, Polr2f, Tmem107, Mageb3, Zwilch, Cyb5a, Myef2, Rbm7, Eif4g1, Tnfrsf1a, Mfap3l, Nup43, St13, Kdm8, Fgfr3, Rbbp8nl, Lbp,
Pdik1l, Nsl1, AU041133, Adgrf5, Mindy3, Tmem176b, Cops9, Gm42674, Fcho1, Rpl11, Mtco2, Slc12a5, Muc17, Commd10, Terf2, Tgif1, Sumf2, Agfg1, Lrrk2, Gpcpd1, Mrtfb, Exosc7, Ube2z, Vgf, Slc2a13,
Atp6v1c2, Ccdc13, Capn9, Rcc1l, Pnp2, Irx3, Mettl15, Ankrd48, Plekha3, Cops7b, Xbp1, Cdca5, Usp25, Fam90a1b, Klf9, Tmem131l, Asph, Dusp28, Mrto4, Gstm1, Gtpbp1, Lbr, Med31, Ciz1, Tmem119,
Plekhm2, Dbnl, Epn3, Pbx4, Guf1, Slc60a2c, Adh4, Zfp462, Cacnb3, Ifi27, Scrib, Rsph3b, Gpr137c, Rhbdf2, Dnm3, Cbfa2t2, Ndufb7, Ciapin1, Clk1, Cacnb2, Zfp874b, Tsc2, Atp5mj, Pate1, Znhit1,
Dnajc12, Ccdc74a, Elfn1, Il15ra, Zyg11b, Gm10715, Gphn, Bco1, Alg3, Mxi1, Septin1, Cep104, Syngr1, Cpne8, Cry1, Pigt, Slc1a4, Herc1, Adam11, Decr1, Rpgr, Catsperg1, Nckap5, Zfp759, Tusc2,
Zfp933, Kcp, Acp2, Bola3, Nceh1, Dcaf5, Garem2, Odf2l, Gm9936, Nudt5, Gorasp1, Runx1t1, Cnot8, Dlx5, Pgf, Sulf2, Setd2, Ahcyl2, Cmtm2a, Yipf7, Nat8f4, Cstf3, Zfp119b, Mxra8, Csnk1a1,
Gpr88, Mipol1, Gemin2, Scd1, Cntrl, Nrxn2, Dzip1, Atg10, Zc3h14, Sbf2, Ccdc33, Gm42791, Cic, Mcm6, Ip6k2, Rgs9, Chac2, Gnl3, Dcps, Ppp1r9b, Rwdd4a, Ccdc85b, Slc30a8, Sun2, Cdc42,
Aldh16a1, Uba2, Sema5a, Rfc3, Dag1, Mlkl, Ttl, Glod4, Cfap52, Sox4, Tacc2, Slc25a26, Prrg4, Sez6l2, Saxo2, Tigd2, Kbtbd2, Rev3l, Rpf1, Rnf11, Ido2, Nomo1, Ppid, Fancc, Stag3,
Helq, Bcap29, Cul4a, Arl10, Pdlim7, Slc35a2, Nxf1, Ctbp2, Cpd, Ercc5, Zcchc7, Cilp2, Polr1b, F8, Atf5, Arhgap22, Eng, Tent5b, Ppm1l, Ptpra, Cbln1, Glt8d2, Krt79, Efhd2, Ddx46,
Mpdu1, Psph, Tnni3, H2bc18, Polh, Igsf3, Slirp, Khsrp, Mvk, Agrp, Tfdp2, Bub1, Saal1, Hprt1, Agt, Atp5if1, Dele1, Ankfy1, Snrnp70, Abhd11, Immp1l, Zeb1, Mff, Ttc23, Herpud2,
Ccdc167, Dctn5, Slpi, Marveld1, Hycc1, Qtgal, Ptpn14, BC034090, Arsb, Rps19, Cnp, Polg, Apaf1, Pigl, Dcaf17, Fgd6, Slfn9, Gtf2h1, Irak1bp1, Lenep, Ddx10, Mia3, Supt20, Drg1, Klhdc2,
Rab22a, Ccnd3, Brip1, Fam20b, Tmem97, Trpt1, Zfp703, Kntc1, Pop4, Zfp638, Gm5464, Ebf1, Dync2h1, Tyw3, Hmox1, Vegfa, Ninj2, Pbld1, Vwa3a, Smarcd2, Cct5, Sesn3, Galr3, Gtpbp3, Ctdspl,
Tsacc, Mmp24, Bud13, Svop, Xpnpep3, Trmt1, Tmem242, Nbeal2, Lcmt1, Glrx, Slu7, Ccnjl, Tnrc18, Ints9, Vdr, Usp36, Mapkbp1, Pitx3, Zfp169, Nxn, H2ac18, Tmem273, Ubqln2, Lyst, Csnk1g2,
Zfp952, Tph1, Gm43738, Ints3, Gm6034, Plaur, Wdr3, Slc2a3, Polr1c, Btbd8, Tmem67, Misp3, Mrpl27, Fancd2, Ip6k1, Arrdc4, Med4, Adamts1, Runx2, Pcolce, Fbxl19, Cmbl, Opa1, Bysl, Vps4a,
Tor1aip1, Fig4, Dlc1, Tjp1, Camk2b, Serpinh1, Met, Taar2, Gabarapl2, Tbc1d24, Polr3a, Tpm1, Rsad1, Fam149b, Rpl29, Rexo5, Slc25a4, Scamp1, Ppp4r1, Skp1, Selenow, Mccc2, Gngt2, Tmigd3, Aurka,
Hecw2, Zfp668, Picalm, Grid2ip, Kctd17, Prrt2, Atp5mf, Nek3, Frmd6, Rab37, Zfp608, Zdhhc5, Rmi2, Madd, Gstm2, Tmem271rt, Capn2, Golt1b, Csde1, Nhlrc2, Acbd7, Dusp3, Napepld, Rad51, Trrap,
Plaat3, Smyd4, Chordc1, Slc39a11, Ccdc112, Gm16253, Ubxn8, Gnl2, Ubald1, Itprid2, Fbxw4, Mrps9, Crbn, Crlf2, Sema4a, Tars2, Tmem232, Piwil4, Otos, Ercc4, Nvl, Gpat3, Pla2g2c, Cdc42ep2, Rsph1,
Syt6, Prkca, Uqcrh, Rrp9, Ggnbp1, Ints12, Pdgfa, Lgi4, Rpl18, Wdr53, Dhfr, Steap3, Slc39a1, Uqcc6, Adrb2, Nudcd2, Pigh, Pls1, Megf6, Wdr11, Nit2, Thumpd1, Tlcd1, Ado, Ptk2b,
Mrpl42, Atp1b3, Krtap1-5, Tor3a, Dhrs4, Zcchc9, Zfp946, Eif2b4, Pcsk6, Cdadc1, Adgrl3, Fam171a1, Chd3, Spty2d1, Snx1, Gtpbp4, Samd4, Tmed1, Traf1, Rfx1, Ttc21a, Mkx, Il12b, 1810062G17Rik, Pfkfb4,
Ccsap, Hibadh, Cited2, Onecut2, Tcof1, Kmt2d, Lrrc45, 2410002F23Rik, Myo1e, Triobp, Mettl1, Edn1, Arb2a, Adamtsl4, Sec16a, Sec63, Smg1, Haus1, Sprr2k, Spata20, Stxbp1, Kif13b, Zfp212, Csnk1d, Adcy10,
Abhd17b, Kif3c, Ddx31, Hsd17b11, Mgat4b, Uqcrc1, Clcn2, Fbxl13, Polr2l, Plscr4, Hand1, G6pc3, Lpar1, Gfm2, Dcn, Snx10, Bbs1, Lpp, Katnip, Hibch, Hif3a, Dhrs3, Bod1l, Appl2, Mbd3,
Rps8, Sdad1, Tars1, Arpc3, Ndrg1, Zfp663, Plcxd1, Pradc1, Dcaf13, Plau, Vps33a, Hsdl2, Snrnp200, Cdip1, Cdyl, Fam171b, Pde4c, Rhot1, Gm49948, Acin1, Hps5, Usf2, Enkd1, Elp1, Morf4l2,
Mroh1, Zbtb41, Apol9b, Il3ra, Scrt2, Eepd1, Slc6a21, Hspe1, Cds2, Fblim1, Kdm4c, Bdh2, Xylt1, Dad1, Ncam1, Chek2, Mrpl20, Phpt1, Rnf111, Gnas, Mc1r, Mrps25, Smarcc1, Dph3, Dclk2,
Coq3, Septin2, Rhot2, Gm20695, Entpd7, Rbm27, Vps11, Htr6, Nkapd1, Taf3, Zbtb45, Piezo2, Pomgnt1, Tia1, Arl5a, Grb14, Oat, Rtkn, Cdnf, Cox16, Dzip3, Nans, Egr1, Ntng2, Hars1,
Mmadhc, Cops4, Polr3e, Phf14, Cul4b, Rps19bp1, Heca, Gpatch2, Ralbp1, Nr2c1, Vegfb, Or2f1b, Irf4, Kpna3, Nup133, Zfp54, Nfe2l1, Fam25a, Ltv1, Fam20c, Stard10, Khdrbs1, Ebag9, Mlf2, Myh10,
Pfkfb2, Scyl2, Zfp568, Agpat2, Nipsnap3b, Drap1, Dna2, Tnks, Svep1, Prmt7, Pank3, Fsip1, Hexa, Wdr77, Pgap3, Itga5, H2bc22, Adam12, Ube2w, Clca2, B4galt1, Ykt6, Tom1l2, Mmab, Cgas,
Pomt2, Lfng, Dcakd, Xtbd1, Pepf, Fbxo31, Ppil2, Ddx24, Hs3st3a1, Acot13, Zfp598, Zfp36l2, Arhgef38, Rnf126, Sfxn5, Cep85l, Alpl, Rnls, Heyl, Pex5, Gm49342, Dohh, Brf2, Aph1b, Atp9b,
Mipep, Faxc, Trim34a, Adra1b, Mecom, Atg16l2, Fgf1, Gtpbp2, Cdk14, Omp, Pex11b, Cacybp, Adamtsl2, Rfk, Zfp358, Ebna1bp2, Boc, Pax3, Adamtsl1, Lsg1, Ap3m2, Zfp1, Iscu, 4930558K02Rik, Bmp1,
Pprc1, Ap3m1, Sec11a, Plag1, Thap11, Trim65, Ubox5, Cr1l, Apon, Slc8a2, Hoxb5, Ece2, Zfp960, Nif3l1, Vps18, Dynll1, Tmem128, Ocrl, Sh3gl1, Lamc1, Anp32a, Cbfa2t3, Sgcb, Cldn23, Fkbp11
